# Esthesioneuroblastoma

Organism: Homo sapiens
Source: Enrichr library Rare Diseases GeneRIF Gene Lists
Set type: genes associated with a disease
Resource: https://www.ncbi.nlm.nih.gov/gene/about-generif

Genes (18):
- ISL1 (ISL LIM homeobox 1)
- ASCL1 (achaete-scute family bHLH transcription factor 1)
- TOP2A (DNA topoisomerase II alpha)
- NGFR (nerve growth factor receptor)
- CALB2 (calbindin 2)
- NKX2-1 (NK2 homeobox 1)
- NTRK1 (neurotrophic receptor tyrosine kinase 1)
- SHH (sonic hedgehog signaling molecule)
- NTRK2 (neurotrophic receptor tyrosine kinase 2)
- CDX2 (caudal type homeobox 2)
- STAT3 (signal transducer and activator of transcription 3)
- HSPA5 (heat shock protein family A (Hsp70) member 5)
- FGFR3 (fibroblast growth factor receptor 3)
- SSTR2 (somatostatin receptor 2)
- OTX1 (orthodenticle homeobox 1)
- OTX2 (orthodenticle homeobox 2)
- FGFR1 (fibroblast growth factor receptor 1)
- PAX5 (paired box 5)
